Disease: Bart-Pumphrey syndrome
Species: Rattus norvegicus
Database: Alliance of Genome Resources disease annotations
Description: A syndrome that is characterized by leukonychia, wart-like skin growths, palmoplantar keratoderma and hearing loss, has material basis in heterozygous mutation in the GJB2 gene on chromosome 13q12.
Identifier: DOID:0050658
Synonyms: BAPS; knuckle pads, leukonychia, and sensorineural deafness; knuckle pads, leukonychia, deafness, and keratosis palmoplantaris
Parent terms: is a autosomal dominant disease; is a sensorineural hearing loss; is a syndrome; is a palmoplantar keratosis; is a Multiple Abnormalities
Evidence codes: IEA electronic annotation

Associated genes (1):
- Gjb2 (gap junction protein, beta 2): implicated via orthology, IEA based on GJB2 (Hsa)
